isosthenuria
Rattus norvegicus, Rat Genome Database, Mammalian Phenotype annotations

inability of the kidneys to produce either a concentrated or a dilute urine; refers to a state in chronic renal disease in which the kidney cannot form urine with a higher or a lower specific gravity (concentration) than that of protein-free plasma; the specific gravity of the urine becomes fixed, irrespective of the fluid intake

Identifier: MP:0013305
Synonyms: impaired urine-concentrating ability; urine concentrating defect
Parent terms: is a abnormal kidney physiology

Genes whose perturbation gives this phenotype (1):
- Ugt1a1 (UDP glucuronosyltransferase family 1 member A1): PMID:1127102
